# FORETINIB

Organism: Homo sapiens
Source: Enrichr library DGIdb Drug Targets 2024
Set type: protein targets of a drug or compound
Resource: https://dgidb.org/

Genes (12):
KIT, ROS1, PDGFRB, FLT1, MET, PDGFRA, YES1, TEK, FLT3, MST1R, FLT4, KDR
